Organism: Homo sapiens
Source: Probes & Drugs

Targets (4):
- CYP2C8 (cytochrome P450 family 2 subfamily C member 8): biochemical pActivity 4.89
- CYP2C9 (cytochrome P450 family 2 subfamily C member 9): biochemical pActivity 4.89
- KCNH2 (potassium voltage-gated channel subfamily H member 2): biochemical pActivity 5.31
- MAP4K1 (mitogen-activated protein kinase kinase kinase kinase 1): inhibitor; biochemical pActivity 7.96; cellular pActivity 7.25

Compound: BAY-405
